microRNA set: chr5 19566960 19567386
Species: Arabidopsis thaliana
Database: miEAA, miRBase Cluster precursor

microRNAs (2):
- ath-MIR2939
- ath-MIR4243
